Relations of Homo sapiens IL12B in curated interaction databases, through Pathway Commons

IL12B interacts with CEBPB (IntAct) [PMID 25202013]; EBF1 (IntAct) [PMID 33179750]; EBF3 (IntAct) [PMID 33179750]; ERP44 (BioGRID) [PMID 16467190]; ESRRB (IntAct) [PMID 33179750]; ESRRG (IntAct) [PMID 33179750]; GLIS2 (IntAct) [PMID 33179750]; H4C1 (IntAct) [PMID 21310195]; H4C11 (IntAct) [PMID 21310195]; H4C12 (IntAct) [PMID 21310195]; H4C13 (IntAct) [PMID 21310195]; H4C14 (IntAct) [PMID 21310195]; H4C15 (IntAct) [PMID 21310195]; H4C16 (IntAct) [PMID 21310195]; H4C2 (IntAct) [PMID 21310195]; H4C3 (IntAct) [PMID 21310195]; H4C4 (IntAct) [PMID 21310195]; H4C5 (IntAct) [PMID 21310195]; H4C6 (IntAct) [PMID 21310195]; H4C8 (IntAct) [PMID 21310195]; H4C9 (IntAct) [PMID 21310195]; HDAC3 (IntAct) [PMID 21310195]; IL12A (BIND/IntAct/DIP/BioGRID/HPRD) [PMID 7527811, 10779781, 10899108, 11114383]; IL12RB1 (IntAct/HPRD) [PMID 7843232, 11114383]; IL12RB2 (HPRD) [PMID 11940489].
IL12B interacts with IL23A (IntAct/BioGRID) [PMID 11114383, 18680750, 29997244]; IL23R (IntAct) [PMID 12023369]; NCOR2 (IntAct) [PMID 21310195]; NR1I2 (IntAct) [PMID 33179750]; NR2F6 (IntAct) [PMID 33179750]; NR3C1 (IntAct) [PMID 25202013]; NR5A2 (IntAct) [PMID 33179750]; RELA (IntAct) [PMID 25202013]; RXRA (IntAct) [PMID 21310195]; SIX3 (IntAct) [PMID 33179750]; SPI1 (IntAct) [PMID 33179750]; TFAP2A (IntAct) [PMID 33179750]; TFAP2B (IntAct) [PMID 33179750]; TFAP2E (IntAct) [PMID 33179750]; TFAP4 (IntAct) [PMID 33179750]; VDR (IntAct) [PMID 21310195]; ZBTB10 (IntAct) [PMID 33179750]; ZNF281 (IntAct) [PMID 33179750].
IL12B is in a complex with IL12A (CORUM) [PMID 7527811, 9498755, 10899108, 12948519]; IL12RB1 (CORUM) [PMID 7527811, 9498755, 12948519, 15546391, 15561601]; IL12RB2 (CORUM) [PMID 7527811, 9498755, 12948519, 15561601].